Organism: Homo sapiens
Source: MSigDB 2026.2.Hs, GO biological process

Members (47):
- ADNP (activity dependent neuroprotector homeobox)
- AMH (anti-Mullerian hormone)
- BMPR1B (bone morphogenetic protein receptor type 1B)
- CA12 (carbonic anhydrase 12)
- CASP2 (caspase 2)
- CASP3 (caspase 3)
- CGA (glycoprotein hormones, alpha polypeptide)
- EGR1 (early growth response 1)
- EREG (epiregulin)
- FSHB (follicle stimulating hormone subunit beta)
- FSHR (follicle stimulating hormone receptor)
- GABRB1 (gamma-aminobutyric acid type A receptor subunit beta1)
- GDF9 (growth differentiation factor 9)
- GNRH1 (gonadotropin releasing hormone 1)
- HAS2 (hyaluronan synthase 2)
- INHBA (inhibin subunit beta A)
- LEP (leptin)
- LHCGR (luteinizing hormone/choriogonadotropin receptor)
- MDK (midkine)
- MMP19 (matrix metallopeptidase 19)
- MMP2 (matrix metallopeptidase 2)
- MSTN (myostatin)
- NCOA1 (nuclear receptor coactivator 1)
- NCOR2 (nuclear receptor corepressor 2)
- NOTCH1 (notch receptor 1)
- NPPC (natriuretic peptide C)
- NPR2 (natriuretic peptide receptor 2)
- NPY5R (neuropeptide Y receptor Y5)
- NR5A2 (nuclear receptor subfamily 5 group A member 2)
- NRIP1 (nuclear receptor interacting protein 1)
- OPRK1 (opioid receptor kappa 1)
- PCNA (proliferating cell nuclear antigen)
- PDGFRA (platelet derived growth factor receptor alpha)
- PTN (pleiotrophin)
- PTPRN (protein tyrosine phosphatase receptor type N)
- RETN (resistin)
- ROBO2 (roundabout guidance receptor 2)
- SERPINF1 (serpin family F member 1)
- SLC26A6 (solute carrier family 26 member 6)
- SLIT2 (slit guidance ligand 2)
- SLIT3 (slit guidance ligand 3)
- TGFB2 (transforming growth factor beta 2)
- TGFB3 (transforming growth factor beta 3)
- TNFAIP6 (TNF alpha induced protein 6)
- TYRO3 (TYRO3 protein tyrosine kinase)
- ZNF830 (zinc finger protein 830)
- ZP3 (zona pellucida glycoprotein 3)

Gene list: GOBP_OVULATION_CYCLE
ovulation cycle
Exact source: GO:0042698
